positive regulation of catalytic activity
Homo sapiens, Harmonizome dataset GO Biological Process Annotations 2025

Any process that activates or increases the activity of an enzyme. (Gene Ontology, GO_0043085)

Link: http://amigo.geneontology.org/amigo/term/GO:0043085
Set type: biological process
Association: gene-biological process associations from curated gene annotations
Measurement: association by literature curation

Genes (31):
BCAS3, MID1IP1, APOA1, CIB1, ATP7A, WRN, FGFR4, MAPK3, PHACTR4, UHRF1, SSBP1, SLC5A3, MSH2, MSH3, STX4, FTMT, B3GAT3, SETMAR, FXN, MAPK8, NHEJ1, MAPK14, ABL2, XRCC4, HNRNPU,
PLSCR1, AZIN2, CHTOP, MSH6, CREB3L4, ABL1
